Phenotype: Loud snoring
Species: Homo sapiens
Database: Human Phenotype Ontology gene annotations
Description: Snoring at a particularly loud or abnormally high volume.
Identifier: HP:0025372
Synonyms: Has loud snoring; Have loud snoring; Heavy snoring; Snores loudly
Parent terms: is a Snoring

Genes with this phenotype in their diseases (2):
- GUSB (glucuronidase beta): mucopolysaccharidosis type 7 (OMIM:253220, 15/22)
- NAA80 (N-alpha-acetyltransferase 80, NatH catalytic subunit): auroneurodental syndrome (OMIM:620830, 2/2)
